# myofibrillar myopathy 8

Organism: Xenopus tropicalis
Source: Alliance of Genome Resources disease annotations
Evidence codes: IEA electronic annotation

A myofibrillar myopathy that is characterized by childhood onset of slowly progressive proximal muscle weakness and atrophy resulting in increased falls, gait problems, and difficulty running or climbing stairs, and has material basis in autosomal recessive inheritance of homozygous or compound heterozygous mutation in the PYROXD1 gene on chromosome 12p12.

Associated genes (1):
- pyroxd1 (pyridine nucleotide-disulphide oxidoreductase domain 1): implicated via orthology, IEA based on PYROXD1 (Hsa)

Identifier: DOID:0080308
Synonyms: MFM8; PYROXD1-RELATED CONDITION
Parent terms: is a autosomal recessive disease; is a myofibrillar myopathy
